# dilated cardiomyopathy 2E

Organism: Caenorhabditis elegans
Source: Alliance of Genome Resources disease annotations
Evidence codes: IEA electronic annotation

A dilated cardiomyopathy that is characterized by neonatal or early childhood onset of dilated cardiomyopathy, with rapid progression to cardiac failure and death unless patients undergo cardiac transplantation and that has material basis in homozygous or compound heterozygous mutation in the JPH2 gene on chromosome 20q13.

Associated genes (1):
- jph-1 (Junctophilin-1): implicated via orthology, IEA based on JPH2 (Hsa)

Identifier: DOID:0081161
Synonyms: CMD2E
Parent terms: is a autosomal recessive disease; is a dilated cardiomyopathy
